# Anencephaly

Organism: Homo sapiens
Source: Enrichr library Rare Diseases GeneRIF ARCHS4 Predictions
Set type: genes associated with a disease
Resource: https://www.ncbi.nlm.nih.gov/gene/about-generif

Genes (200):
ABCG8, ACACA, ACOT12, ACSM2A, ACSM2B, ACSM5, ACY1, ADH1A, ADH6, AFM, AGXT, AGXT2, AHCY, AKR1C4, ALB, ALDH3A2, ALDH4A1, ANGPTL3, AOX1, AP1M2, AP3D1, APEH, APOA5, APOC1, APOC3,
APOC4-APOC2, ARHGEF16, ASS1, BAAT, BHMT2, C3P1, C4B, C4BPA, C6, C8A, C8B, C9, CAD, CBS, CBX2, CCDC85C, CCT3, CDC20, CDCA5, CERS2, CFHR2, CFHR5, CHTF18, CLUH, CNOT12,
CPB2, CYP2A6, CYP2C18, CYP2C8, CYP2C9, CYP2E1, CYP4A11, CYP4A22, CYP8B1, DAG1, DCXR, DDX54, DHCR7, DNAAF5, DPYS, ECHS1, EEF2, EIF3B, EIF4G1, EPHB4, EPHX1, ESRP2, F12, F13B, F2,
F9, FMO3, FTCD, GANAB, GCN1, GJB1, GLYATL1, GTF3C1, GYS2, HABP2, HAO1, HAO2, HCFC1, HDGF, HGD, HP, HPD, HPN, HPR, HPX, HRG, HSD17B6, ICMT, ILF3, INHBC,
INTS1, IPO4, ISOC2, ITIH1, ITIH4, JPT2, KHSRP, KIF2C, KIFC1, KLKB1, KNG1, LARP1, LMNB2, LOC102724560, LONP1, LRP5, LSR, MAT1A, MBL2, MCCC2, MCM4, MST1, MTND4P20, MYBBP1A, MYBL2,
NACC1, NECTIN2, NHSL3, ORM1, ORM2, OTC, P4HB, PAH, PARP1, PC, PCK2, PDIA4, PFAS, PHGDH, PKMYT1, PLG, PLGLB2, PLK1, PON1, POR, PROC, PRODH2, PTBP1, PTPRF, PYCR1,
RCC1, RCC2, RP4-608O15.3, SAA4, SACK1H, SAPCD2, SERPINA4, SERPINC1, SHMT1, SHMT2, SIX5, SLC1A5, SLC22A1, SLC22A7, SLC25A1, SLC25A10, SLC27A2, SLC28A1, SLC2A2, SLC38A3, SLC39A1, SLC39A14, SLC4A2, SLCO1B1, SMO,
SORD, SPAG5, SSRP1, SULT2A1, TAT, TDO2, THOP1, TMPRSS6, TRAF4, TRAF7, TRAP1, TRIM28, TSKU, TTLL12, UGT1A3, UGT1A4, UGT1A9, UGT2B15, UGT2B4, UGT2B7, UROC1, VARS1, VTN, WDR5, ZNF768
